Set: NCI-H596
Species: Homo sapiens
Database: Harmonizome dataset Klijn et al., Nat. Biotechnol., 2015 Cell Line Gene Mutation Profiles
Description: Human lung adenosquamous carcinoma cell line; derived in 1983 from a tumor mass in the chest wall of a patient with adenosquamous carcinoma of the lung. (BRENDA Tissue and Enzyme Source Ontology, BTO_0002209)
Set type: cell line
Association: gene-cell line associations by mutation of gene in cell line
Measurement: single nucleotide polymorphism by microarray

Genes (160):
ACAD10, ACSL3, AKAP9, ALKBH1, ARFGEF3, ARHGEF1, ARPC2, ATF2, ATP8A1, BAHCC1, BCL7B, BRIP1, BTD, C10orf67, CACNA2D1, CAMK1, CBY3, CCAR1, CCDC142, CCDC82, CEP290, CEP43, CEP78, CHD1L, CHPF,
CLEC7A, COPS3, CPLANE1, CPT2, CRAMP1, CRNKL1, CYP4V2, DAB2IP, DENND2B, DNM3, DSG3, DYNC1H1, EAF2, EFTUD2, EIF2D, EIF5B, ENPP4, ERBIN, ERMP1, EXOC1, FAM171A2, FAM184A, FBN2, FBXL2, FBXO11,
FERMT2, FIRRM, GEMIN5, GMDS, GTF2H4, HELZ2, HLA-DRB4, HOXB5, HOXD10, IER5L, IGSF3, INKA2, INO80, INSR, JMJD1C, KANK1, KDM8, KLF13, KMT2D, KNTC1, LCMT2, LIG4, LIMCH1, LRP1, LRRC49,
LYST, MAPK8, MEF2A, MICAL3, MKI67, MSH2, MUC16, MYO5A, NALCN, NAV1, NDST3, NEO1, NFIL3, NIPAL2, NMT2, NPW, NUFIP1, OBSCN, OR2B6, OSBPL9, OTUB2, PAPLN, PARP6, PCDHGA6, PIK3CA,
POLE3, PPP2R2B, PRRC2A, PRRT3, PTPMT1, PTPN23, PUF60, PYHIN1, RAB3GAP2, RABGAP1, RANBP2, RBL1, RELCH, RGS12, RMI1, RUSC2, SBNO1, SCAPER, SH3BGRL2, SH3GL1, SIPA1L3, SLC2A9, SLIT3, SNCAIP, SNRPB,
SPG11, SREK1, SRPK3, SRSF4, ST6GALNAC6, STARD9, STAT6, SUPT6H, TACC3, TAP1, TASOR, TCHH, TGM1, TIMM17A, TMEM123, TOP1, TP53, TRADD, TRIM25, TRPS1, TTC17, TUBGCP2, TUT7, TYW1, UGDH,
UHRF2, UNKL, USP6NL, VCL, WDFY1, ZBTB10, ZNF229, ZNF530, ZNF587, ZNF710
